# blue sensitive photoreceptor cell

Organism: Danio rerio
Source: ZFIN single-gene phenotypes, by affected structure or process
Aspect: zebrafish anatomy

Genes whose perturbation gives this phenotype (10):
- eys (EGF-like photoreceptor maintenance factor): (photoreceptor outer segment decreased amount) eys<hzu4/hzu4> ZDB-PUB-170406-5
- gdf6a (growth differentiation factor 6a): (decreased amount) gdf6a<s327/s327> ZDB-PUB-181230-11; (cone photoreceptor outer segment decreased size) gdf6a<s327/s327>; mi2007Tg ZDB-PUB-200422-127
- ift57 (intraflagellar transport 57 homolog (Chlamydomonas)): (morphology) ift57<hi3417Tg/hi3417Tg> ZDB-PUB-080527-11
- ift88 (intraflagellar transport 88 homolog): (morphology) ift88<tz288/tz288> ZDB-PUB-080527-11
- lca5 (lebercilin LCA5): (cone photoreceptor outer segment degenerate) lca5<zf3156/zf3156> ZDB-PUB-190729-7; (cone photoreceptor outer segment decreased length) lca5<zf3156/zf3156> ZDB-PUB-190729-7
- napbb (N-ethylmaleimide-sensitive factor attachment protein, beta b): (decreased amount) napbb<rw76b/rw76b> ZDB-PUB-130708-49
- pde6c (phosphodiesterase 6C, cGMP-specific, cone, alpha prime): (decreased amount) pde6c<rw76a/rw76a> ZDB-PUB-081001-18
- pdx1 (pancreatic and duodenal homeobox 1): (decreased amount) pdx1<sa280/sa280>; y1Tg/+ ZDB-PUB-200229-10
- samd7 (sterile alpha motif domain containing 7): (increased amount) samd7<stl888/stl888>; q22Tg/q22Tg ZDB-PUB-241114-33
- six7 (SIX homeobox 7): (decreased amount) six7<ja51/ja51> ZDB-PUB-150717-6

Identifier: ZFA:0009222
Synonyms: blue sensitive photoreceptor cells
Parent terms: is a photopic photoreceptor cell
